# abnormal dorsal-ventral polarity of the somites

Organism: Mus musculus
Source: Mouse Genome Informatics, Mammalian Phenotype annotations of single-gene genotypes

anomalous development or formation of the pattern of somites along the axis that runs from the front (ventral) to the back (dorsal) surface of the body

Genes whose perturbation gives this phenotype (11):
- Efnb2 (ephrin B2): Efnb2<tm2Sor>/Efnb2<tm2Sor> PMID:17223098
- Hes7 (hes family bHLH transcription factor 7): Hes7<tm1Kag>/Hes7<tm1Kag> PMID:11641270
- Lfng (LFNG O-fucosylpeptide 3-beta-N-acetylglucosaminyltransferase): Lfng<tm1Grid>/Lfng<tm1Grid> PMID:9690472
- Lrp6 (low density lipoprotein receptor-related protein 6): Lrp6<rs>/Lrp6<rs> PMID:15469977
- Med12 (mediator complex subunit 12): Med12<tm1Hsch>/Y PMID:20630950
- Mib1 (MIB E3 ubiquitin protein ligase 1): Mib1<tm1Kong>/Mib1<tm1Kong> PMID:16000382
- Nrarp (Notch-regulated ankyrin repeat protein): Nrarp<tm1Grid>/Nrarp<tm1Grid> PMID:21998026
- Pofut1 (protein O-fucosyltransferase 1): Pofut1<cax>/Pofut1<cax> PMID:19161597; Pofut1<tm1Pst>/Pofut1<cax> PMID:19161597
- Psen1 (presenilin 1): Psen1<tm1Shs>/Psen1<tm1Shs> PMID:11262239
- Pxn (paxillin): Pxn<tm1Smth>/Pxn<tm1Smth> PMID:11784865
- Tbx18 (T-box18): Tbx18<tm1Akis>/Tbx18<tm1Akis> PMID:15155583; Tbx18<tm1.1Akis>/Tbx18<tm1.1Akis> PMID:15155583

Identifier: MP:0005223
Synonyms: abnormal ventro-dorsal polarity of the somites
Parent terms: is a abnormal somite development
